Gene set: Basomedial amygdalar nucleus, posterior part
Species: Mus musculus (genes given as human orthologs)
Database: Harmonizome dataset Allen Brain Atlas Adult Mouse Brain Tissue Gene Expression Profiles
Set type: tissue
Association: gene-tissue associations by differential expression of gene across tissues
Measurement: gene expression by in situ hybridization

High expression (559):
ULBP1, BCORL1, CBR4, MEIG1, ACVR2A, SNRNP27, BNC1, HNF1B, UXS1, EXOC7, ALG14, TEX10, L2HGDH, ANKLE2, KLK9, CSRNP2, CCDC42, LSM12, TFDP1, NIFK, B4GALNT3, CHMP2B, LYPD1, NEGR1, BCL2L2,
SLC2A10, NR2F1, EIF4EBP2, PCSK9, PTBP3, SERP2, ACTG1, LOC102723545, ADGRG6, MCEE, ASCC2, SYN2, PIF1, LAMB3, DIO3, MMRN1, PRR3, KCNU1, POLR2K, EIF2AK3, SBSN, MDP1, CHIC2, ACOT12, PGBD1,
ZNRF2, LMAN2L, KBTBD7, HMCN1, ZNF250, PTH1R, TAS1R2, ZFP92, PTPN1, PRPH2, ZXDC, GRHL1, ZNF613, SLC30A2, SMOC1, VPS4A, PNMT, EGLN2, PCDH19, KIF23, PRELID2, MACIR, CSTPP1, NXNL1, OTULINL,
DKC1, EFTUD2, TRAF1, GATB, CNOT9, OXTR, CEP15, IKZF3, OR2T1, EIF2B2, ERLEC1, THBS3, XRCC6, PRKAR1A, TPRG1, HPS1, ARHGAP19, C6orf141, SLC15A1, DCAF7, RGL1, KRAS, PPP1R7, SLC25A43, ZDHHC6,
XPOT, PLA2G2C, FAM241B, ARHGEF7, AP1G2, BRIP1, PLA2G15, SLC75A1, CFAP276, MBTD1, ARL5B, TRHR, HTR3A, RIOK3, EXOSC6, CXCR6, AUP1, RPS6KB1, ABHD17C, EPB42, FBF1, KCNC4, FAM110C, AP5M1, CCDC83,
PLCZ1, TRUB1, NCAM2, POGLUT2, PCNA, CPLX4, FGF2, PEX5, NSUN6, ILF2, PTRH2, MTERF4, MXD4, KCTD6, YIPF5, ANKRD61, HDAC4, CHEK1, PLA2G5, PAK3, IRF4, UBTF, ANGPT2, RDH12, UCP2,
RAMP1, SIDT1, TMEM39B, SLCO2B1, MBLAC2, EIF4E3, SHMT1, NKAIN2, DDAH2, GDF1, RFX3, NOTCH1, ZNF706, DNAJB11, SWI5, SHPK, CRIPT, ACTN4, ARHGEF28, SLC2A3, PCGF6, ZNF148, DHRS4, XPO7, TLX1,
FNDC4, SORBS2, ILKAP, FEM1A, RSRC1, CD2BP2, CDKN2C, GNPNAT1, EFL1, STC2, MBD1, PRR23A, FBXL6, VTI1B, RMND1, C9orf85, FBXO6, PPOX, CDH4, TMEM9B, ECHDC2, CHL1, CHCHD6, SHCBP1L, MAPK8IP2,
PRR16, CLDN19, SHTN1, NKAP, BTK, LANCL2, GALNT16, NPAT, EXD2, FUT2, RBFOX1, FOXO1, TCEAL5, VPS28, CCL4, NABP2, C12orf57, GTF2E1, SLC4A10, CDRT4, ZP2, AUTS2, PCDHGA7, PXDN, GNPAT,
RNF214, GARIN1B, MATR3, GABRA3, YAP1, GADL1, SMPD4, DNAJC16, SNU13, CWC25, SRSF6, CLK2, MUC5B, PPP4R3B, RHBDD1, ROR1, AP1S1, THRA, CYP8B1, HOOK1, N4BP2L2, PCGF1, CPA3, ARAF, H2BW2,
ATP2B4, COMMD10, NRAS, DDX27, NCF1, CRTC2, PRKCI, GPS2, NHSL1, TTC28, DIABLO, ALCAM, NXPH3, VPS54, ZRANB3, TMEM52B, HBS1L, AMN1, ABCE1, TEKT3, PRKCZ, NCBP1, GABRB1, TSR3, AASDH,
POMK, PDC, RNF2, SLC16A14, ZNF473, NFU1, CLEC4G, HEATR5B, CEP55, ASTN1, WDR76, FLOT1, SOAT1, ASXL3, BUD13, MRPL52, TMEM236, SSR3, FBXL16, RETREG2, LPL, CD68, ZDHHC5, GALNT18, NFYB,
RREB1, OR1N2, EPS8L1, CYP3A5, RTP4, KIAA0753, GINS3, FBRSL1, CRNKL1, PKP1, RAB24, TRPC7, HNRNPK, ZNF846, SSBP2, APOOL, DYNC1LI1, KCTD4, RBM10, SIGLEC10, CHD3, PAPSS2, TOMM6, CEP20, FYCO1,
IL24, PDCD4, GTF2F2, DHX30, RPUSD1, GABRA2, KLRG1, TRIM35, GPR85, SAA1, LRRC41, PNRC2, TMEM9, CHST1, CARM1, BRINP3, IL27, GCM2, VPS16, EPB41L4B, ACSM5, CXCL2, CNOT1, RRS1, MTPAP,
CRHR2, SMAD3, CMTR1, FNDC7, TRPC4AP, DMBT1, NMT2, MPHOSPH6, TRIM38, BAG2, QTRT1, RETREG3, CPA4, TNFSF4, C10orf90, TFF3, MED30, ZNF280B, IGDCC3, CRISPLD1, PCDHB1, PRG2, COX7A2, PLXND1, HNRNPUL2,
EFNA1, PRPH, LY6H, NECAB2, CCNB3, PLAGL1, COL23A1, UHRF2, EFNB1, FIBCD1, VPS26B, FBXO22, DYRK1A, C8orf34, CRB1, GUCY2F, KCNG3, ANKRA2, SYTL1, SERPINA6, RMND5B, KLC3, TMEM120B, ZC3H7B, GMIP,
WDR13, SEC63, CLIP4, MAGEB5, VKORC1L1, TNPO3, P2RY12, WTIP, SLC35F2, BLCAP, ANKRD17, KCTD11, IL17B, CADM1, ENTPD6, UCN3, ATG10, ARMH3, DHRS11, SLC9A2, P2RX7, HINT2, RUNX3, OGFOD1, AP2A2,
TM9SF2, EMC3, APH1A, PIP5K1B, CAMK2D, JPH4, ABHD16A, KNG1, FCGR1A, PLEKHF2, SLC36A3, USP16, GAL3ST3, PLPPR1, GNG2, PTCD3, SPACA1, NLE1, TBC1D13, B3GNT4, GSTZ1, LCMT1, YPEL1, CUTC, SSTR1,
MIOS, MAPK1, PACS1, SLC25A22, PTPRN, PPP2CA, CD28, PRR12, FETUB, SCN5A, ABCA8, ISG20L2, ZNF395, IFT52, SLC44A4, CALR, CFAP45, ATP6V1A, KRT34, PAOX, SPATC1, MYBPC1, ITPRIPL1, DCLRE1C, LIME1,
UTS2B, KCNV2, ROPN1L, TMEM138, NECTIN1, TXNL4B, HSBP1, NOL11, INTS13, GALNT11, ADA, GRIA3, ARF3, EIF3C, WFIKKN2, IFT38, TSPAN13, COPZ1, SOX8, PINX1, EIF3I, LHFPL1, POC1A, SLC52A2, RCC1,
RAPGEF2, LSAMP, PECR, B3GALNT1, PPP1R9A, MARCHF6, YBX2, MTF1, CCNE1, FAM149B1, RTL6, CFAP53, TSNAX, P2RX3, PDK1, CPNE6, DNAJC10, PROZ, SLC30A3, RNF167, SLC6A6, MET, SMARCC1, CHMP1A, FLNC,
HRAS, DSC3, EPHB4, MYO9B, RNF121, TMEM179, FANCE, CCDC25, ARHGEF16, PEX3, RFC2, TAOK1, TPP1, TTC14, IL18, AP3D1, TNR, NME4, UBXN2B, TRMT5, RBM15B, TMEM72, NCKAP1L, FOXD1, SLTM,
MZB1, ELK3, AK2, RAX, FGD2, MACROD2, SERTM1, AMMECR1L, HPCAL4

Low expression (768):
CD109, RAB33A, CAVIN4, MBOAT1, STK33, FAM78B, ITGA5, FMO3, PALS2, SLC20A2, BCL6B, GTSE1, NAGS, CCDC61, RBPJL, OR52L1, STK24, INAVA, UBA7, RNF144A, PHF5A, SAMD10, HORMAD1, ZCCHC17, PMP22,
PAK4, CRYGN, NMRAL1, CEBPG, USP43, PRDX1, GTPBP8, PAQR8, ZNF567, LCT, CCDC120, G6PD, ABCB9, LDLRAD3, SLC35E2B, HIVEP1, SCN4B, MRPS11, ATP8B1, ALPI, BCL2L14, TTK, PTGDS, SLAIN2, SBK3,
CDYL2, LTC4S, GSR, DSCC1, FAM163A, SGCZ, PPP1R21, NTRK1, PLS1, ZBTB7B, PRND, TSTD2, MCPH1, AWAT2, MKRN3, CDR2L, TMEM171, MBIP, IMPDH1, NPHS1, METRN, LGI3, AMPD1, NUP54, NOP10,
OR10Q1, DNAJC5B, ATXN7, TTPA, ADAMTSL3, PADI2, TMEM95, TTLL10, ZNF251, RPRD1B, LPAR6, GNGT1, MAP7D3, EPAS1, AGTRAP, CDADC1, IMMP2L, CLVS1, MUL1, GEMIN6, ARHGEF10L, DENND5B, H1-6, RTN4IP1, ODAM,
SNUPN, PTRH1, SLC38A2, NDUFAF8, SLC25A39, TPRKB, ADSS1, ANXA5, TPST2, PATL2, PCYOX1L, SCNM1, SHC1, LGI4, TMEM169, A4GALT, KCNA2, KBTBD12, LETM2, ISCA2, PTGFR, C9orf50, DEPTOR, H1-3, LRIG3,
AKAP12, S100A4, KIF13A, ZIC5, DNAI2, UBASH3A, KRTCAP3, RYK, NR1H2, FDXACB1, KLK6, LPO, IQCK, PLCB4, DISP1, PSMA6, UROD, ARRDC5, COASY, SNAPIN, CASP8, GIP, DDIT3, GP2, B4GALNT2,
OR10J5, MAGEA10, PIK3AP1, LRG1, CLUH, HOXA10, GPR179, RHOA, RIMOC1, ITGA7, PHLPP1, PJVK, TMEM250, ANKEF1, GBGT1, PTX4, C9orf72, SNX19, HYAL4, TMEM132C, OSTF1, ITPR3, FYB1, RBM48, SPATA3,
ZSCAN5B, NIPSNAP2, GOLPH3, SCRN2, SERPINB1, ABCC2, LRP2BP, PLEKHM3, C6orf120, SLC38A5, PRDX4, ABCA1, ELOVL5, ACSM4, CYP2R1, AZIN2, SLC12A3, PKN3, SLC39A13, FGF18, TMEM252, TTF2, LRRC8C, CLN6, NIF3L1,
EIF2S2, MRPS28, CREG2, PAQR5, NUS1, TREML1, IGFBP2, TALDO1, OPALIN, KCNJ10, ACSS2, HCN2, SLC16A1, PLBD2, KLF15, OR4K5, KRT31, CFL2, NTN4, PTGDR2, PEAR1, CCM2, HPSE, IFNGR1, IFNLR1,
FN3K, LAMA3, KLC4, STPG4, PDCD6IP, BRDT, ARID4B, TMEM238, HAO1, PPP3CC, NUDT18, SOS2, CTNNAL1, KIF5A, SUCLG1, RINT1, MAF1, VWA8, FERMT3, PC, CHCHD3, RNF166, COL13A1, PLSCR5, SFXN5,
TANGO6, MVB12A, MAB21L2, DRC11, NRIP2, PSTK, NANOS3, NOS2, PSEN2, DOCK11, ATP6V1H, CARMIL1, SDAD1, CCL1, CDX4, CTSV, ENPEP, HCN3, SMC6, STIP1, LIPM, SOWAHB, SORBS3, APLP2, TIFA,
KCNJ8, CFH, DIP2B, COX7B, MRPL18, NDUFS1, PCSK7, PBDC1, CCR2, TPGS1, SH3TC1, EPYC, DRAXIN, RCC2, CNNM2, TPRA1, ERVFRD-1, PTGER1, SOX15, VWF, N4BP3, VEGFB, NCF4, CHCHD10, ITGB4,
PHACTR4, BLOC1S4, ZBTB25, PLEKHG3, WDR25, FAF2, DNAJC25, H2AJ, MYF5, CDC50B, SLC25A42, DGKI, DTWD2, SC5D, FAM170A, CARMIL2, DKK4, RAD17, CCR4, RDM1, ANXA4, TIMP3, STARD9, PPA1, SFN,
SUFU, PSMB9, C18orf54, ST6GALNAC4, GPC2, PIR, CUBN, UGT8, LOC102723903, NPC1, TMEM65, TRIM66, ENPP1, SPESP1, TEKTL1, ITFG2, PHOSPHO1, KLHL1, TNNT1, TPH1, LRCH2, TJP2, CLDN22, PCYT2, POLDIP2,
KCNIP4, SEPTIN4, GUSB, TIMM10, PAX4, SCGN, POM121L2, CNTN6, TAPBP, SLC1A2, KCTD20, ANO10, LGMN, SACK1C, CYB5D1, KNTC1, PPP1R14A, PSAT1, PRPF18, PALM2AKAP2, KLF3, MYO10, TMX3, ZBTB12, CLDN23,
ATRX, COX5A, COL11A2, UBXN1, TMEM89, TBC1D15, PHGDH, SRPRB, PLIN3, ERN1, GJB1, ZC3H6, LRRC55, ITGB1, LOC390937, JUP, DDX11, ING1, SMAD9, OGFOD2, SAT1, TIMM23, CD14, KCNK15, CIB1,
CENPO, BEND5, DNTTIP2, MAP2K6, TSC22D3, FBXO32, CLEC10A, MSANTD3, SYT8, MGST2, SCN1A, GRHL2, PCBD2, PCDHB11, SERPINF1, DENND6A, ARHGAP12, MORF4L1, LIG4, EYA3, COQ10B, TUBB1, GLUL, WDCP, UTF1,
MS4A1, FPR2, CCSER2, LYPLA1, HJURP, PPTC7, EMC8, MXD1, DNAH7, TMEM71, CAVIN1, SYNPO2L, PDP2, FMNL3, CDT1, SAR1B, ASB10, CRBN, SELENBP1, RPA2, TMEM87B, FHDC1, PPP1R27, RGMA, GHDC,
LRRC24, ADAD2, PLEKHD1, GBF1, CAPN2, PRDM11, ATP1A4, CA14, DNAAF9, FAN1, INPP5A, ZNF790, CHTF18, SLC16A8, CFAP161, PRPSAP2, MOG, MMP25, ISCU, PPP2R1A, NDRG1, NOTCH2, ENPP2, ITCH, GPR160,
OBSCN, CLDN12, ACTR5, CLDN11, CLIC4, AHNAK, RNF13, YIPF1, ADAM23, TXNIP, OR1J1, FAM227A, NT5C1A, LRRC10B, ENO3, NPNT, TNNT2, PRAM1, ART3, LLGL1, COMMD1, PHACTR3, KCNH8, SACK1D, RND2,
ZCRB1, HUS1, LYZ, TLCD3B, CTDSP1, RPP30, SOD3, SGK1, SEMA4C, SH2D1A, ADAMTSL4, PEX13, LHFPL6, SRP68, KLHL9, MAP3K4, UBE2U, LAYN, TBC1D9B, PKP3, NDUFA12, PDCD1, RAC3, CYP27A1, CPEB2,
ANXA1, OR51E1, ORC4, ADPRM, TCHP, MPHOSPH10, ARHGEF10, TSN, ZNF519, ITGA8, BACH2, RNF152, NFE2L3, ACBD3, HAS3, ABCA7, CREG1, PSMG2, TST, REG3A, APCS, CFAP126, OXA1L, ITGB1BP1, PIM3,
PUS7L, HERC4, FANCC, SNX9, SALL4, GID4, FANCD2OS, AIFM1, LATS1, GRAMD2B, NSD2, SLC25A25, FADS6, HSD17B7, PRKCH, CYP2C18, TCF7L1, ZAN, PTTG1, IDO1, DCK, REG1B, GMNN, MIER1, SNX14,
NDUFA10, PCDHB8, MYORG, MCM8, OCIAD1, RASGRP2, ATP5F1C, CRPPA, CFAP184, GLRA4, NEIL1, MAGEE1, SEMA3D, SPATA31F1, CPM, PDE1C, HADHB, SLC6A13, SMARCA5, SERF2, COX6A1, CHCHD7, TMEM81, ULK1, BSND,
MISO1, PYGB, SYTL2, RPS6KB2, ASPNAT, ESYT1, WDR54, HEMGN, ZDHHC9, VEGFD, OARD1, NECAP1, REG3G, SLC25A10, EML3, ZNF804B, CENPI, PLEKHH1, STXBP3, ZMAT1, TOM1L2, KRTDAP, SEPTIN3, TSPAN8, FRY,
C1orf198, RPS20, PREP, MAP4K4, ZNF143, IL6ST, ANGPTL2, PPEF2, KCNMB2, RASSF4, IAH1, UBE4A, GPX2, CNTN2, BLTP3B, TUBA3E, CORO6, DRAM2, COL4A5, MMEL1, SLC22A2, HAUS2, EPHB1, CA2, TMEM41B,
GUCD1, CEP126, TEDC1, ONECUT1, CACNA2D2, DCUN1D4, ECHS1, ATG4A, MGP, EOGT, TXN, CRYAB, OAT, MAG, EPB41L3, HEMK1, ZNF182, UBE2D1, PPP2R5D, FASTKD2, PEX16, CD151, B3GALNT2, ERC1, C5orf46,
MAP7D2, NDUFAB1, PAIP2B, ODR4, PDPN, CD3G, TMEM192, IKBIP, PAPPA2, TSHZ2, ZNF559-ZNF177, PCDHGB3, LOC100129924, LSM1, MOBP, CCN2, FRMD4B, ATG3, ELOVL1, LOC101929469, RUSC1, FMOD, GSN, TSSK1B, LPCAT1,
ADAMTS7, NDUFAF5, MGAT5, DEGS1, GSDME, KCNA7, RCAN2, QRICH2, GZMK, ABHD10, PLEKHM2, PSMC2, JAM2, SP1, AGBL2, MEIOB, UQCC6, GATM, FAM135A, P3H2, ARHGEF15, SBF1, GOLIM4, ACBD7, FAM20C,
NFATC2, GPR183, CTLA4, PREX2, GGCT, PUDP, HIP1R, IL5, DIS3, MRPS18A, TATDN3, CLSTN2, AMDHD1, PLCXD2, ATOSB, IRGQ, PTCHD1, ZNF385B, DCSTAMP, RBPMS, SLC29A2, CCDC184, ETFDH, TTYH2, CYP24A1,
DESI1, TPO, LTAP1, SPACA9, PHYH, CSRP1, SCRT1, NAA30, ZNF750, MBP, CCP110, ATP1B3, WEE1, KIFC3, RPL24, ITGA2, ERICH6B, SLU7
